Organism: Homo sapiens
Source: Harmonizome dataset GeneSigDB Published Gene Signatures
Set type: PubMedID
Association: gene-PubMedID associations by PubMedID of publication reporting gene signature
Measurement: association by data aggregation

Genes (53):
ABCA1, ASPSCR1, PRKD3, ITM2B, CERK, EHMT2, GULP1, IGFBP5, PPAN, SIRT1, THSD7A, KCNAB1, SEC63, SS18, UBL3, TWNK, PDE8A, SKIC3, KRT8P11, PSD3, PEX3, IL18BP, HDHD3, ARHGAP6, ZBTB16,
GRK6, MTAP, REV3L, SRRT, TAX1BP1, BOP1, COLGALT1, LEPR, HNRNPU, KL, CLN6, RUNX1T1, RAB2A, DNAAF4, RB1CC1, EFEMP1, H2BC3, PAOX, ACOT7, SRSF11, FCHO1, LIMCH1, LPAR2, TSPAN7, HERC1,
DNASE2, RECK, FAT4

Gene list: 18593951-Table1
Study: PMID:18593951
Link: http://genesigdb.org/genesigdb/signaturedetail.jsp?signatureId=18593951-Table1
